Organism: Mus musculus
Source: Enrichr library ENCODE Histone Modifications 2015
Set type: genes marked by a histone modification in a cell type, from ChIP-seq
Resource: http://genome.ucsc.edu/ENCODE/downloads.html

Genes (2000):
0610040B10Rik, 1110002L01Rik, 1110004F10Rik, 1110019D14Rik, 1110038F14Rik, 1110059G10Rik, 1110065P20Rik, 1500015A07Rik, 1600023N17Rik, 1700003D09Rik, 1700012D01Rik, 1700022H16Rik, 1700028I16Rik, 1700030J22Rik, 1700030K09Rik, 1700034H15Rik, 1700064M15Rik, 1700065D16Rik, 1700105P06Rik, 1810010H24Rik, 1810014B01Rik, 1810034E14Rik, 1810062O18Rik, 2210408F21Rik, 2300009A05Rik,
2310015A10Rik, 2310034G01Rik, 2310061I04Rik, 2310068J16Rik, 2410002F23Rik, 2510009E07Rik, 2610206C17Rik, 2610507I01Rik, 2700069I18Rik, 2810002D19Rik, 2900026A02Rik, 3010001F23Rik, 3110021A11Rik, 3110070M22Rik, 3300002I08Rik, 4632415L05Rik, 4632427E13Rik, 4732416N19Rik, 4833418N02Rik, 4833419F23Rik, 4833420G17Rik, 4921536K21Rik, 4930453N24Rik, 4930455D15Rik, 4930503L19Rik,
4930506C21Rik, 4930513N10Rik, 4930523C07Rik, 4930555B11Rik, 4930563E22Rik, 4933405D12Rik, 4933421O10Rik, 5031439G07Rik, 5430402O13Rik, 5730408K05Rik, 6430571L13Rik, 9330151L19Rik, 9430091E24Rik, A230028O05Rik, A230056P14Rik, A4galt, A630066F11Rik, A730056A06Rik, A930024E05Rik, Aadat, Aasdh, Aatf, Abcb6, Abcd4, Abce1,
Abcf1, Abhd14a, Abhd8, Abi2, Abt1, Acaa2, Acad8, Acads, Acd, Acin1, Acot12, Acot2, Acot9, Acox1, Acp1, Acp2, Acsf2, Acsf3, Acta2, Actr2, Actr6, Acvr1, Acvr1b, Acyp2, Adam12,
Adamts6, Adamtsl5, Adgrg6, Adgrl3, Adissp, Adk, Adprm, Adra2a, Afdn, Aftph, Agk, Agl, Ago1, AI317395, AI846148, AI987944, Aif1l, Aifm2, Aimp2, AK129341, Ak8, Akap8, Akr7a5, Aldh3a2, Aldh5a1,
Aldoa, Alg10, Alg11, Alg14, Alkbh3, Amacr, Anapc16, Anapc2, Anapc5, Ankib1, Ankle1, Ankra2, Ankrd12, Ankrd17, Ankrd26, Ankrd28, Ankrd29, Ankrd37, Ankrd54, Anks1b, Antxr2, Ap1m1, Ap1s3, Ap2a2, Ap3b1,
Ap3s2, Ap4e1, Ap5m1, Apba1, Apbb3, Apeh, Apex1, Apip, Apmap, Apobec1, Apobec3, Apol10b, Appl2, Arap2, Arfgap1, Arfgap2, Arfgap3, Arfgef1, Arfip2, Arfrp1, Arhgef12, Arhgef28, Arhgef5, Arhgef9, Arl1,
Arl5b, Armc2, Armc7, Armc8, Armh1, Armh3, Arnt, Arpc5, Arpin, Arrdc3, Arsk, Dok1, Asah1, Asap1, Asap2, Asb5, Ascc3, Asl, Asnsd1, Ass1, Aste1, Asxl2, Atf1, Atf7ip, Atg101,
Atg14, Atg2b, Atg5, Atg9a, Atp10d, Atp11a, Atp13a3, Atp1b3, Atp2a2, Atp5f1c, Atp5mc2, Atp5mg, Atp5mk, Atp5pd, Atp7a, Atpsckmt, Atrn, Atrx, Rad54l, AU041133, Aup1, AW011738, AW554918, Axin1, AY074887, B230217C12Rik,
B2m, B4galt1, B930059L03Rik, Bach1, Bahd1, Baiap2l1, Bambi-ps1, Bard1, BB557941, Bbln, Bbs10, Bbs12, BC002163, BC003965, BC005561, BC020402, BC023829, BC029214, BC031181, BC048403, BC052040, BC055324, Bcap29, Bccip, Bcl2l12,
Bcl3, Bcl6b, Bcr, Bet1, Bicc1, Bik, Blcap, Blvra, Bmp2k, Bnip3, Brca2, Brd10, Brd3, Brd4, Brf2, Brix1, Brk1, Brwd1, Btbd2, Btbd9, Btrc, Bub1, Bvht, Bysl, Bzw1,
Bzw2, C030006K11Rik, C130060C02Rik, C8g, C9orf72, Cab39l, Calcoco1, Calcrl, Calr3, Capn10, Capn5, Caprin2, Carinh, Carmil1, Casd1, Cbll1, Cbr3, Cby1, Cc2d1a, Ccar2, Ccdc12, Ccdc124, Ccdc191, Ccdc28a, Ccdc30,
Ccdc47, Ccdc51, Ccdc57, Ccdc77, Ccdc8, Ccdc86, Ccdc9, Ccm2, Ccnc, Ccnd3, Ccnl1, Ccrl2, Ccs, Cd24a, Cd55, Cd99l2, Cda, Cdc42ep2, Cdc73, Cdca5, Cdca7l, Cdh24, Cdk11b, Cdk12, Cdk5rap1,
Cdk5rap2, Cdk8, Cdk9, Cdkn2aip, Cebpz, Cebpzos, Celf5, Cenpe, Cenpk, Cenpl, Cenpn, Cep112, Cep120, Cep128, Cep192, Cep250, Cep350, Cep70, Cep72, Cep76, Cep78, Cep83, Cep83os, Cep95, Cept1,
Cetn3, Cetn4, Cfap119, Cfap299, Cfap300, Cfap410, Cfap74, Cgref1, Cgrrf1, Chac1, Chac2, Chd7, Chd9, Chlsn, Chn1, Chn2, Chp1, Ciao2a, Cinp, Cirbp, Ckap2, Clcn3, Clec2d, Clic1, Clip1,
Clip3, Clk4, Clmb, Clptm1, Cltb, Cmss1, Cmtr2, Cnot2, Cnot4, Cnot8, Cnpy4, Cnr1, Cntrl, Coa5, Cog5, Col16a1, Col5a3, Col7a1, Col8a1, Copb2, Cope, Copg2, Cops2, Cops3, Cops6,
Cops7a, Coq2, Coq3, Coq4, Coq8a, Cox11, Cox15, Cpe, Cpne2, Cpne8, Cpsf3, Cpsf4, Cpsf7, Crat, Crlf2, Crocc, Crot, Crtc1, Csnk1e, Cstad, Cstpp1, Ctbs, Ctcf, Ctdsp2, Ctdspl2,
Ctnna1, Ctso, Ctu2, Cuedc1, Cutc, Cux1, Cwc25, Cxcl1, Cyb561, Cyb561d2, Cyb5r3, Cyp4f17, Cystm1, D330023K18Rik, D630045J12Rik, Dapk3, Dazap2, Dbil5, Dcaf11, Dcaf13, Dcaf7, Dchs1, Dcps, Dctn1, Dctn3,
Dctn5, Ddhd2, Ddi2, Ddx59, Ddx6, Dedd, Def6, Dennd1b, Dennd4a, Dennd6b, Depdc1b, Depdc5, Dgat1, Dgat2, Dgkh, Dhdds, Dhfr, Dhodh, Dhps, Dhrs4, Dhrs7, Dhx35, Diablo, Diaph3, Dicer1,
Dio2, Dipk2a, Dis3, Dixdc1, Dlec1, Dleu2, Dmrta2, Dmxl2, Dna2, Dnaaf8, Dnai4, Dnaja2, Dnajc12, Dnajc15, Dnajc17, Dnajc18, Dnajc21, Dnajc27, Dnajc30, Dnajc5, Dnajc9, Dock4, Dock6, Dock7, Dock9,
Dph3, Dpm1, Dpm3, Dpp3, Dram1, Dscc1, Dst, Dtwd1, Dtwd2, Dtx3, Dtx3l, Dtymk, Dus4l, Dusp10, Dusp14, Dusp3, Dusp4, Dync2i1, Dync2i2, E030030I06Rik, E130304I02Rik, E130308A19Rik, E2f8, Ece1, Ech1,
Echdc2, Echdc3, Echs1, Ecm1, Ecsit, Edem3, Edrf1, Eea1, Eed, Eef1akmt2, Eef1b2, Eef1d, Efcab7, Efemp2, Efhd1, Eif2ak1, Eif2b4, Eif2b5, Eif2d, Eif2s1, Eif2s3x, Eif3c, Eif3l, Eif4e3, Eif4enif1,
Eipr1, Elac1, Elmod2, Elovl4, Elp4, Elp6, Emc8, Emilin2, Eml6, Enah, Ensa, Entpd4, Entpd5, Entpd7, Entr1, Eola1, Epb41l1, Epha3, Epha4, Ephb6, Epm2a, Epop, Eral1, Erap1, Erbin,
Ercc3, Ercc6l2, Ercc8, Ereg, Erg28, Erh, Eri2, Erp29, Erp44, Etnk1, Exd1, Exo1, Exo5, Exoc2, Exosc8, Ext2, Faap20, Faap24, Fah, Fahd2a, Fam114a1, Fam114a2, Fam120a, Fam124a, Fam13a,
Fam161b, Fam171b, Fam3c, Fam43a, Fam53a, Fam53b, Fam78b, Farp2, Fastkd2, Fastkd3, Fbln5, Fbxl12os, Fbxl16, Fbxl20, Fbxl5, Fbxl6, Fbxo25, Fbxo32, Fbxo8, Fchsd1, Fchsd2, Fdxacb1, Fen1, Fgd6, Fgf15,
Fgf2, Fgf5, Fggy, Fhip1b, Fhod1, Fhod3, Fibp, Fig4, Fignl1, Fkbp14, Fmc1, Fmn1, Fmnl1, Focad, Foxd2os, Foxj2, Foxo6, Fra10ac1, Frmd6, Frmd8, Frmpd1, Fsd1l, Fst, Ftsj1, FUT10,
Fxr1, Fzd9, G6pc3, G6pdx, Gabarap, Gabarapl2, Gabpa, Gabre, Gapdh, Gapvd1, Gatc, Gba2, Gbp2, Gcc2, Gdf11, Gdpd1, Gdpd5, Gem, Gemin4, Gfpt1, Gfra1, Ghr, Gin1, Gipc3, Gkap1,
Glis1, Glmn, Glod4, Glrb, Gls2, Glt28d2, Glyr1, Gm10549, Gm10638, Gm10649, Gm12359, Gm14379, Gm16023, Gm16386, Gm16677, Gm16853, Gm19710, Gm1976, Gm20257, Gm2093, Gm2518, Gm3604, Gm4262, Gm4532, Gm4890,
Gm5113, Gm5577, Gm5617, Gm6787, Gm9776, Gmds, Gnai3, Gnaz, Gnb1, Gnb4, Gng4, Gnl1, Golga1, Golm2, Golph3l, Gpalpp1, Gpam, Gpat3, Gpatch11, Gpatch3, Gphn, Gpn3, Gpr107, Gpr137b, Gpr153,
Gpr37, Gprasp3, Gprc5b, Gprc5c, Gps1, Gps2, Gramd1b, Grb14, Grcc10, Grhl1, Grn, Grpel2, Gsap, Gsk3a, Gstm5, Gsto1, Gsto2, Gstp1, Gtf2a1, Gtf2b, Gtf2e1, Gtf2h3, Gtf2ird2, Gtf3c3, Gtpbp10,
Gtpbp2, Gtse1, Gzf1, H2-D1, H2-Q4, H2bc9, H3c7, Hacl1, Hadhb, Hars1, Hars2, Haus5, Hax1, Hck, Hcn3, Hdac8, Hdhd2, Hdhd3, Hdlbp, Heatr5b, Hebp2, Hectd2, Helq, Helz, Helz2,
Herc1, Hexd, Hgsnat, Hhex, Hhipl1, Hint3, Hmbox1, Hnrnpdl, Hnrnpr, Homer1, Homez, Hook2, Hoxb6, Hoxc13, Hoxc9, Hsd17b10, Hsd17b7, Hsf4, Hsp90aa1, Hspa13, Hspb2, Hspb6, Hspbap1, Hspd1, Htatsf1,
Htr1b, Hycc2, Iars1, Ibtk, Ica1l, Icam5, Idh3b, Idnk, Idua, Ier3, Ifi30, Ifi35, Ift172, Ift70a1, Ift88, Igfbp6, Igsf8, Ik, Ikbkb, Ikbkg, Il17d, Il1r1, Il6ra, Immp1l, Impact,
Ing5, Inhbb, Inpp5b, Ints13, Ints7, Ints9, Intu, Ipmk, Ipo8, Iqcb1, Iqck, Irak1bp1, Irak4, Irf3, Irs2, Isca1, Isg20l2, Isoc2a, Ist1, Isy1, Itfg1, Itgav, Itgb1bp1, Itgb8, Itpa,
Ivd, Jade2, Jak2, Jak3, Jmjd1c, Josd1, Kank2, Kars1, Katnal2, Katnip, Kcna3, Kcnh2, Kcnn4, Kctd20, Kctd7, Kdg4, Kdm4a, Kif13a, Kif15, Kif20b, Kif2a, Kifc1, Kifc3, Kin, Kiss1r,
Sco1, Klf11, Klf3, Klhdc1, Klhdc10, Klhdc2, Klhl15, Klhl17, Klhl18, Klhl32, Klhl36, Klhl7, Kmt2c, Kpna1, Krcc1, Krit1, Kyat1, L2hgdh, Lactb2, Lama2, Larp1b, Larp6, Lats1, Lclat1, Ldah,
Ldlr, Lekr1, Leo1, LHFP, Lhpp, Lima1, Tgs1, Lipg, Lmo4, Lmo7, Lmtk3, Lonp2, Loxl2, Loxl4, Lpar2, Lpcat3, Lrguk, Lrif1, Lrp10, Lrp12, Lrpap1, Lrr1, Lrrc28, Lrrc42, Lrrc49,
Lrrc73, Lrrc75a, Lrrc8b, Lrrc8c, Lrwd1, Lsm1, Lsm14a, Lsm3, Lss, Lta4h, Ltbp4, Ly75, Ly96, Lypd6, Lzts3, Mad2l2, Maf1, Bap1, Magoh, Maip1, Man2a1, Manba, Map2, Map2k5, Map3k5,
Map3k7, Map4k3, Mapk12, Mapk1ip1, Mapkbp1, MARC2, Marchf11, Marchf3, Marchf8, Mark4, Mast2, Mastl, Matcap1, Mau2, Pcm1, Mboat2, Lpcat4, Mbtd1, Mcat, Mcm3ap, Mcrip1, Mcts1, Me2, Med23, Med8, Med9,
Med9os, Mef2a, Meis3, Memo1, Mettl13, Mettl18, Mettl21a, Mettl26, Mettl28, Mettl4, Mfap3, Mgat3, Mib2, Micos13, Micu3, Mif, Mims1, Mindy2, Mipol1, Mir18, Mir1938, Mir199a-2, Mir19a, Mir203, Mir207,
Mir2861, Mir3069, Mir3092, Mir330, Mir34b, Mir3960, Mir5121, Mir5132, Mir5136, Mir760, Mir762, Mis12, Mis18bp1, Mix23, Mks1, Mkx, Mlh3, Mmp16, Mmp23, Mmp28, Mms22l, Mns1, Mob2, Mgat1, Mon1a,
Mpc1, Pfn2, Mphosph10, Mphosph9, Mpp3, Mpzl1, Mre11a, Mrgpre, Mri1, Mrm3, Mroh8, Mrpl10, Mrpl30, Mrpl4, Mrpl50, Mrpl55, Mrps16, Mrps23, Mrps27, Mrps28, Mrps7, Mrtfa, Mrto4, Msrb3, Mt2,
Mtcp1, Mterf2, Mterf3, Mterf4, Mtmr1, Mtmr2, Mtrf1, Mtus1, Mvp, Mybl1, Myd88, Myl6, Myo19, Mysm1, Mzf1, Mzt1, Nadsyn1, Naf1, Nagk, Naglu, Nampt, Nap1l4, Nat10, Ncapg, Nck1,
Nckap1, Ncoa7, Ncs1, Ncstn, Ndc80, Ndor1, Ndrg4, Ndst4, Ndufa10, Ndufa2, Ndufaf2, Ndufaf3, Ndufaf5, Ndufaf7, Ndufb5, Ndufb9, Ndufs1, Ndufs5, Ndufs6, Nek4, Nelfe, Nemf, Neo1, Neurl1a, Neurl4,
Nf1, Nfkbil1, Nfrkb, Nfs1, Nin, Nipa2, Nipsnap3b, Nit2, Nln, Nme6, Nmral1, Nob1, Noc4l, Nod1, Nol3, Nol8, Nol9, Nono, Nox4, Npc1, Npl, Npr1, Nprl3, Nptxr, Nr2c1,
Nrdc, Nrep, Nrm, Nsmce1, Nsmce2, Nsrp1, Nt5c, Nt5c3, Nt5e, Nucb2, Nudt16, Nudt22, Nudt8, Nuf2, Nufip1, Numb, Numbl, Nup133, Nup214, Nupr1, Nxn, Nxpe3, Oat, Oaz2, Ocel1,
Odf2l, Oga, Ogfod2, Ogfrl1, Oma1, Onecut3, Opa3, Orc1, Orc3, Orc6, Ormdl1, Osbp2, Osgep, Osgepl1, Osgin2, Otx1, Oxnad1, Oxsr1, P2rx4, P2ry2, P4ha3, P4hb, Pacs1, Paf1, Paics,
Palb2, Paox, Paqr4, Paqr7, Pard3, Pard6a, Parp4, Parp6, Patl1, Pbx4, Pbxip1, Pcca, Pcid2, Pcmtd1, Pcmtd2, Pcna, Pcnp, Pcnt, Pcolce, Pcyox1, Pcyt1a, Pdcd2, Pdcl, Pde6d, Pdk3,
Pdk4, Pdpr, Pdss2, Pear1, Pecr, Pef1, Peli3, Pelp1, Per1, Pes1, Pex11a, Pex11g, Pex13, Pex3, Pex39, Pfdn1, Pgap1, Pgap2, Pgpep1, Phf13, Phka2, Phkb, Phospho1, Phpt1, Phtf1os,
Phyh, Pigb, Pigbos1, Pigg, Pigq, Pigw, Pigx, Pim2, Pisd, Pisd-ps1, Pisd-ps2, Pitx2, Pkd2l2, Pkmyt1, Pkp1, Pla2g4a, Pla2g7, Plaa, Plcl1, Plcxd2, Pld2, Pld3, Plekhh2, Plekhm1, Plekhm2,
Plekhm3, Plgrkt, Plin2, Plod2, Plxdc1, Ccn3, Pmpca, Pnpla8, Poc1a, Podnl1, Polb, Pold2, Pole2, Pole4, Polr1c, Polr1h, Polr1has, Polr2j, Polr2k, Polr3c, Polr3g, Pot1b, Ppa1, Ppara, Ppcs,
Ppdpf, Pphln1, Ppig, Ppih, Ppil2, Ppip5k2, Ppm1m, Ppme1, Ppp1r12a, Ppp1r13b, Ppp1r14b, Ppp2r2d, Ppp2r5b, Ppp3ca, Ppp3cc, Ppp4c, Ppp4r1, Ppp4r3b, Ppp6c, Ppt1, Prdm1, Prelid1, Prkaa2, Prkaca, Prkacb,
Prkar2a, Prkci, Prkrip1, Prmt2, Proser1, Proser2, Prpf3, Prpf31, Prpf38a, Prpf40b, Prpf6, Prps1l3, Prr3, Prss23, Prtg, Psen1, Psen2, Psma4, Psmb3, Psmb7, Psme1, Psmg1, Ptcd1, Ptcd2, Ptcd3,
Tep1, Ptpn1, Ptpn18, Ptpn21, Pum3, Pura, Pus7l, Pvr, Pxylp1, Pycr2, Pygo2, Pyroxd2, Qki, Qrsl1, Qtgal, Qtrt1, R3hdm4, Rab10os, Rab11fip5, Rab13, Rab18, Rab36, Rab3il1, Rab43, Rab5if,
Rab6b, Rabep1, Rabepk, Rabgef1, Rabggta, Rad1, Rad51c, Rad54b, Ralgps1, Ramac, Ranbp6, Ranbp9, Rap1b, Rarg, Rars2, Rasl10a, Rasl11b, Rassf5, Rb1, Rb1cc1, Rbfa, Rbl1, Rbm18, Rbm20, Rbm22,
Rbm43, Rbm7, Rbm8a, Rbms1, Rbx1, Rcan2, Rce1, Rcl1, Pan2, Recql4, Reep3, Rel, Relb, Relch, Rev1, Rev3l, Rexo4, Rexo5, Rfng, Rftn2, Rfx3, Rfx7, Rgl1, Rgl2, Rgp1,
Rgs19, Rgs2, Rhoj, Rhoq, Rhpn1, Ric1, Rictor, Rin2, Ring1, Riok3, Rmdn1, Rmi2, Rmnd5b, Rnaseh2b, Rnasel, Rnf114, Rnf115, Rnf13, Rnf139, Rnf166, Rnf20, Rnf227, Rnf25, Rnf41, Rnh1,
Rnmt, Rock1, Rock2, Romo1, Rpain, Rpap1, Rpap3, Rpf1, Rpf2, Rpl13, Rpl27a, Rpl35a, Rpl37, Rpl7l1, Rplp1, Rpp40, Rps10, Rps13, Rps17, Rps19bp1, Rps2, Rps23, Rps25, Rps26, Rps3a1,
Rps6kb1, Rreb1, Rrm2, Rrm2b, Rrp36, Rsbn1l, Rsl1, Rsph3b, Rspo3, Rtn3, Rufy1, Rundc1, Runx2, Rusc2, Rwdd2a, Rwdd2b, Rwdd3, Rwdd4a, Rxrb, S100a11, Sap30l, Sar1a, Sar1b, Sarm1, Sart3,
Sash1, Sass6, Saxo2, Sbk1, Scaf11, Scaf8, Scand1, Scarna2, Scly, Scn1b, Scrn3, Scyl3, Sdf2, Sdha, Sdhd, Sec61a1, Sec61a2, Selp, Sema4b, Sema6c, Septin11, Serp2, Serpinb9, Serpine2, Sesn1,
Sestd1, Setdb2, Setmar, Sft2d1, Sft2d2, Sgcd, Sgk3, Sgms1, Sgo1, Sgsh, Sh2b1, Sh3bgrl2, Sh3yl1, Sharpin, Shpk, Shroom1, Siah1b, Sir2l1, Sirt4, Six5, Skic2, Skic3, Slc10a7, Slc12a2, Slc12a9,
Slc18a1, Slc18b1, Rfc1, Slc25a24, Slc25a32, Slc25a46, Slc26a11, Slc29a3, Slc35a4, Slc35a5, Slc35d2, Slc35f5, Slc35h1, Slc36a4, Slc38a12, Sat2, Slc46a3, Slc4a11, Slc4a1ap, Slc4a4, Slc52a2, Slc66a1, Slc67a2, Slc9a2, Slc9a9,
Slco3a1, Slf1, Slfn9, Slk, Sltm, Slx4ip, Smad2, Smarcd1, Smarcd3, Smg6, Smg9, Smim13, Smim30, Smkr1-ps, Smug1, Snora26, Snora64, Snora70, Snora78, Snord100, Snord110, Snord33, Snord37, Snord68, Snrnp25,
Snrpc, Snx17, Snx21, Snx4, Snx6, Snx7, Acat2, Socs4, Sort1, Spag5, Spata6l, Spata7, Spdl1, Spin1, Spire2, Sppl3, Spring1, Spryd3, Spryd7, Sptan1, Sptssa, Sqor, Sqstm1, Srek1ip1, Srp19,
Srp72, Srr, Srrm1, Srrt, Srsf6, Srxn1, Ssc5d, Ssh2, Ssna1, St13, Stam2, Stard3, Stard6, Stat2, Steap1, Stox1, Strada, Stradb, Strip2, Stub1, Stx11, Stx18, Stx8, Stxbp2, Stxbp4,
Sugp1, Sugt1, Suox, Supt6, Surf1, Swi5, Syf2, Syngr1, Synpo, Synpo2, Synrg, Szt2, Taco1, Tada2a, Taf10, Taf12, Taf2, Tanc2, Tango2, Tap1, Tapbpl, Tasp1, Tatdn1, TAZ, Tbc1d13,
Tbc1d16, Tbc1d2, Tbcd, Tbce, Tbck, Tbx2, Tcea2, Me1, Tcim, Tcp11l2, Tcta, Tdrd3, Tecpr1, Tecpr2, Terf2ip, Tfam, Tfb2m, Tfdp1, Tfg, Tfip11, Tfpt, Tgfa, Tgfbrap1, Thap6, Thap7,
Them4, Thrap3, Thumpd3, Thyn1, Timcc, Timeless, Timm10, Timm10b, Timm21, Timm8b, Tlr2, Tm2d3, Tm9sf2, Tma16, Tma7, Tmcc1, Tmco4, Tmed5, Tmeff2, Tmem106c, Tmem107, Tmem117, Tmem126a, Tmem126b, Tmem127,
Tmem129, Tmem167b, Tmem169, Tmem185b, Tmem198b, Tmem203, Tmem208, Tmem214, Tmem234, Tmem237, Tmem243, Tmem44, Tmem53, Tmem63a, Tmem63b, Tmem87a, Tmem9b, Tmf1, Tmtc3, Tmub1, Tmx3, Tnfrsf11a, Tnks2, Tnpo2, Tomm6,
Tomt, Top1mt, Top2b, Topbp1, Tox4, Tpd52l2, Tpgs2, Tpk1, Tpp2, Tpt1, Traf3ip2os1, Traf6, Trafd1, Trak2, Trappc2b, Trappc4, Triap1, Trim26, Trim44, Trim45, Trim62, Trip11, Trip12, Trip13, Trmt6,
Troap, Trp53bp1, Trp53bp2, Trp53cor1, Trp53inp2, Trrap, Tsc22d2, Tsen2, Tspan15, Tspan2, Tspan33, Tspan9, Ttc13, Ttc17, Ttc27, Ttc28, Ttc3, Ttc33, Ttf2, Ttll11, Ttll7, Tubd1, Tube1, Tubgcp2, Tubgcp3,
Tug1, Tulp4, Tvp23b, Twf2, Twist2, Txndc11, Txnip, Tyw5, Uaca, Uap1, Uba2, Uba5, Ubap2, Ube2d2a, Ube2e2, Ube2j1, Ube2j2, Ube2k, Ube2l6, Ube2t, Ubfd1, Ubl7, Ubn1, Ubr5, Ubxn2b,
Ubxn8, Uchl5, Ufsp2, Uggt1, Uggt2, Ulk4, Unc13a, Unc50, Unc5c, Upf3a, Uqcc6, Uqcr10, Uqcrc2, Uros, Usf2, Uso1, Usp20, Usp27x, Usp3, Usp34, Usp42, Usp47, Usp53, Utp15, Utp23,
Vapa, Vaultrc5, Vcf1, Vcf2, Vdac1, Vegfc, Vezt, Vgll3, Vma22, Vps13b, Vps13c, Vps16, Vps25, Vps26b, Vps26c, Vps33b, Vps35, Vps37a, Vps53, Vps72, Vsig10, Vwa8, Wars1, Wasf1, Wdfy3,
Wdr25, Wdr31, Wdr41, Wdr45, Wdr45b, Wdr55, Wdr62, Wdr74, Wdr75, Wdr83, Wipf1, Wrn, Wsb2, Wwc2, Xab2, Xpa, Xpc, Xpo5, Xpo7, Xrn1, Yaf2, Yipf1, Yipf3, Yrdc, Ythdc2,
Zbed3, Zbed6, Zbtb1, Zbtb11os1, Zbtb14, Zbtb2, Zbtb24, Zbtb26, Zbtb42, Zbtb6, Zbtb7a, Zc3h13, Zc3h15, Zc3h3, Zc3h4, Zc3h8, Zc3hc1, Zcchc14, Zcchc7, Zdhhc12, Zdhhc16, Zdhhc17, Zdhhc4, Zdhhc6, Zdhhc8,
Zeb1os1, Zer1, Zfand2b, Zfas1, Zfat, Zfp1, Zfp119a, Zfp120, Zfp133-ps, Zfp142, Zfp169, Zfp182, Zfp189, Zfp202, Zfp207, Zfp213, Zfp260, Zfp266, Zfp28, Zfp3, Zfp316, Zfp319, Zfp322a, Zfp324, Zfp341,
Zfp35, Zfp358, Zfp369, Zfp37, Zfp382, Zfp383, Zfp389, Zfp397, Zfp407, Zfp41, Zfp442, Zfp455, Zfp458, Zfp46, Zfp51, Zfp512b, Zfp513, Zfp52, Zfp521, Zfp524, Zfp54, Zfp560, Zfp579, Zfp592, Zfp609,
Zfp619, Zfp664, Zfp667, Zfp68, Zfp687, Zfp688, Zfp689, Zfp697, Zfp709, Zfp738, Zfp763, Zfp770, Zfp781a, Zfp784, Zfp786, Zfp790, Zfp800, Zfp820, Zfp830, Zfp85, Zfp871, Zfp874b, Zfp938, Zfp94, Zfp946,
Zfp948, Zfp949, Zfp952, Zfp954, Zfp963, Zfp975, Zfpm1, Zfr2, Zfyve16, Zfyve19, Zhx2, Zhx3, Zim1, Zkscan5, Zkscan6, Zkscan8, Zmat1, Zmym2, Znhit1, Zranb3, Zscan22, Zswim6, Zzef1

Set: H3ac C2C12 mm9
